Organism: Homo sapiens
Source: Enrichr library Rummagene signatures
Set type: gene sets mined from supplementary tables of open-access papers
Resource: https://rummagene.com/

Labelled down (495):
NLRP3, SNUPN, CENPW, CRMP1, GSAP, MBD3L3, TMEM207, IFT38, HBEGF, PTRH1, RIMKLA, ADGRE1, SNAPC5, GRAPL, RPL39L, TOX4, GOSR2, FAM50B, AZIN2, SPACA9, DYNLL1, FSTL5, SQOR, FBXO27, VIPR2,
CEMIP, SLC6A3, LRRC37A3, CAMSAP1, H4C4, HKDC1, EIF4E1B, ADAD1, PEX11B, TAFA3, TRPC7, ZSCAN5C, VKORC1, ZAR1, ZNF839, PHLDA2, SLC12A5, HOXD8, MBD3L5, RFT1, DMRTB1, MAP3K7CL, RAET1L, MYL7, CELA3B,
TDRD12, B3GALNT1, TSPAN5, H2AC8, RFPL4A, ABCG8, CELA3A, JPH3, MIXL1, MBLAC1, TTC9C, CERKL, H3C13, PDZD7, DCDC2, SOX5, SERTAD3, PABPC1L2B, DYRK4, PCNX2, ASCL2, WNT11, CETN1, B9D2, TMEM129,
PDE8B, RIIAD1, ZNF365, MYBL1, BOLA1, TMEM229B, PCDHGA11, CCK, IFI27L2, CHRNB1, RFPL4AL1, EMC9, ZFP62, NEFM, NPFFR2, CDK5RAP2, DCAF4L2, CWC15, AURKC, FRG2C, TCHH, EN2, SLC25A31, IGSF10, H4C6,
BPGM, TZMP1, CFAP58, KRT10, FAM86B2, HOXC10, PTTG2, DPYSL4, H2BC18, ARHGEF9, RSPH9, LRRTM4, RIBC2, HEXIM2, DPM3, RPP25L, SLC35H1, HENMT1, MCRIP2, PLK2, EZHIP, ZFPM2, ZNF486, APBA2, ANKEF1,
ULK4, CUL1, ZCWPW1, SH3BGR, SHISA2, FAM86B1, OOSP2, OOEP, PARP16, ZNF618, RNLS, CRP, B3GNT4, ANO3, RUVBL1, MAJIN, RLN3, PPP1R3C, RAET1G, NUBP1, PDCL2, INAFM2, MAP1LC3B2, CSF1R, AHSP,
THYN1, PTTG1, DYNC2H1, MBD3L2, EBF2, ZNF735, BIK, CMKLR1, H4C15, LMOD3, ZSCAN5DP, RNF25, ZSCAN5A, TMEM202, H1-8, H4C11, IPO8, ZNF722, IFI27, EIF2B2, TBC1D14, OSCP1, AKR1C2, LDHC, ALDH1A2,
IRAG2, GRAP, H2AJ, TGIF2LX, THBS4, TANGO6, MAP3K12, PCARE, RPP40, GFRA1, TTC8, SAC3D1, ARMC2, PKD1L3, TDRD6, ACTN3, LAMA3, JMJD6, H4C16, SYT9, DLEU7, TESC, BLCAP, LAPTM5, MAP1LC3B,
NGRN, SYTL3, PDRG1, MYO1H, FAM167A, FKBP6, USP4, RCAN2, DRC10, LRRC37A2, FAM229B, DAZ2, TRUB2, USP30, UQCC5, CNPY4, SEMA3E, SIGLEC10, CAPRIN2, H4C12, SERTAD1, HDC, ARRDC4, ZEB1, AOX1,
PPIP5K1, PARL, RFPL2, GANC, SCIN, H3C15, SLC1A6, DGKE, TRAPPC4, ZSCAN5B, PGAP2, DAZL, DAZ3, FKBP1B, MEIKIN, RAE1, TIMM29, TAFA4, MYH4, CSNK1G1, HARBI1, BBOF1, OR52D1, ZNF239, TTC23L,
OST4, H1-2, FMN1, AKR1C3, CCNB2, ENKD1, MKS1, MBD3L2B, MYLIP, DDC, IRAK3, PLAAT1, TOM1L1, EEF2KMT, WDR83, HPSE2, FITM2, KLHDC9, AIFM2, REC114, FRG2B, TGIF2LY, H3C2, CTNNA3, USP29,
OSER1, ISG15, GRAP2, SIGLEC11, PTH1R, DAZ1, GPX1, SYT2, PITHD1, H4C9, TOR1A, KSR2, AMIGO1, CCDC172, CNFN, CDK7, CHST15, LRRC37A, H2BC5, SWI5, PCP4L1, PRSS53, APBA1, DEDD, PABPN1L,
MGST2, DPH3P1, GCM2, TMC3, GPATCH3, URGCP, USP2, ITGA4, UQCC3, SLC25A25, DCAF4L1, ZCCHC17, TLCD5, ZNF679, ZBTB37, CCNO, RELN, VMA22, ALG10B, CYP4V2, PRR15, BOD1L2, RFPL3, PET100, OLFM4,
GABPB2, E4F1, CCDC177, NR2E1, H3C14, SGCG, OR8G5, CNGA3, DHDH, PCDHB2, RWDD2B, TMEM132D, BORCS5, KHDC3L, OOSP1, ANKRD22, POPDC1, ANKRD37, EID3, TCTN1, CACNG8, PRKCG, DPH3, PPP1R3D, CPLX4,
GADD45B, HSF5, H2AC20, FRG2, ZNF506, GMNC, HOXC11, H4C3, SOX30, MRPL41, IFI27L1, LRTOMT, UNC13C, ZC2HC1B, FGFBP3, GRP, SIGLEC16, ACOT2, EMC4, CPA1, H4C2, COX14, MRC1, RBM4, ELFN1,
ASXL3, SNAPC2, IFT46, EYA2, KLHL26, DMKN, FCGR2A, NRAP, PRRG2, H4C8, NIPAL2, NUP214, PTTG3P, TFAP2B, TAF12, MFSD2A, MLF1, ZNF235, CFAP184, BTD, GDF9, MS4A8, CNTLN, TXNL4B, THBS2,
COPS9, RTP1, CCDC13, YBEY, NPM2, CHRDL1, NR3C1, H2BC11, H4C1, AKR1C4, SYCP1, FAM171B, NCAM2, HIRIP3, POP5, AKR1C1, TIMM10B, PDE9A, RNF150, AP5S1, SERPINF2, EMC3, SACK1E, BNIP1, ANKRD7,
HOXC9, CYP4B1, H4C14, FAM227B, HRNR, ACOT1, KCNA7, KNCN, TPD52L2, RFPL4B, ARHGAP10, RPL10L, AGMO, HAP1, ZP3, YPEL5, TOMT, HSF2BP, MBD3L4, CSNK2A2, H4C5, CNPPD1, TXNIP, SLC6A16, IFT20,
H4C13, KIF9, BOD1, LRRC37B, NCBP2AS2, FAM241B, TGFA, PRPF38A, GDAP1, KCNK10, ZGLP1, FAIM, ALG10, RAET1E, DNAAF19, DAZ4, RRP8, H2BC13, NOP10, DCT, ELL3, UHRF2, HINFP, SPEF1, RFPL1,
AKR1B1, PPCDC, H2AC4, MMACHC, MED11, DCAF4, NOPCHAP1, LETM2, H1-4, KCNC4, CCDC150, EXO5, BTG4, VMO1, COQ6, TADA2B, POLR2L, SAXO1, DNAJC5G, CRYGC

Set: PMC9473489-CTM2-12-e990-s010.xlsx-five Down DEGs list-Unnamed 4
Study: PMC9473489
